Organism: Homo sapiens
Source: miEAA, NPInter mature

microRNAs (14):
- hsa-miR-4306
- hsa-miR-4644
- hsa-miR-145-3p
- hsa-miR-497-3p
- hsa-miR-1470
- hsa-miR-15b-3p
- hsa-miR-6838-5p
- hsa-miR-1306-3p
- hsa-miR-195-3p
- hsa-miR-16-1-3p
- hsa-miR-185-3p
- hsa-miR-5195-3p
- hsa-miR-424-3p
- hsa-miR-15a-3p

microRNA set: CYB561
